GO term: cellular response to glucagon stimulus
Species: Canis lupus familiaris
Database: Gene Ontology annotations
Description: Any process that results in a change in state or activity of a cell (in terms of movement, secretion, enzyme production, gene expression, etc.) as a result of a glucagon stimulus.
Identifier: GO:0071377
Parent terms: is a response to glucagon; is a cellular response to peptide hormone stimulus
Aspect: biological process
Evidence codes: IEA electronic annotation

Genes annotated directly: involved in, IEA (7):
GCGR PRKAR1A GLP1R PRKACA GCG GLP2R GNAS
